type B pancreatic cell fate commitment
Mus musculus, Gene Ontology annotations

The commitment of a cell to a type B pancreatic cell fate and its capacity to differentiate into a type B pancreatic cell. A type B pancreatic cell is a cell located towards center of the islets of Langerhans that secretes insulin.

Identifier: GO:0003327
Synonyms: pancreatic B cell fate commitment
Parent terms: is a epithelial cell fate commitment; part of type B pancreatic cell differentiation
Aspect: biological process
Evidence codes: IMP mutant phenotype

Genes annotated directly (1):
- Nkx2-2 (NK2 homeobox 2): acts upstream of or within, IMP (occurs in pancreas; results in commitment to type B pancreatic cell) PMID:17202186; IMP (occurs in pancreas; results in commitment to type B pancreatic cell) PMID:17988662
